TG(16:1(9Z)/20:4(8Z,11Z,14Z,17Z)/22:5(4Z,7Z,10Z,13Z,16Z))
Homo sapiens, Harmonizome dataset HMDB Metabolites of Enzymes

Link: http://www.hmdb.ca/metabolites/HMDB48977
Set type: metabolite
Association: protein-metabolite associations by manual literature curation
Measurement: association by literature curation

Genes (34):
APOC3, PNPLA3, APOA1, PNLIPRP1, LIPA, MTTP, P4HB, LPL, PNLIPRP2, CD36, DGAT1, PNPLA4, APOB, LIPE, MGLL, CEL, PNLIP, MOGAT1, MOGAT2, CETP, APOA5, LIPF, LIPC, APOE, MOGAT3,
CPT2, CPT1A, LIPG, DGAT2, CES1, SLC27A1, APOA4, PLB1, CPT1B
